Transcription factor: Mef2c (myocyte enhancer factor 2C) (part 4 of 4)
Species: Mus musculus
Database: TFLink, small- and large-scale evidence

Targets, continued:
Asic4, Pum1, Gm42669, H4c1, Ninj1, Vps18, Rpl13a, Ppm1f, Ndufb11, S100a10, Gcfc2, Arhgap39, Tlcd2, Gadd45g, Luzp1, Lpcat3, Zfp639, Ppp4r3b, Zfp395, Dlc1, Cdo1, Tbx6, Wdr7, Enkd1, Pou3f3,
Txn2, Gm13274, Azgp1, Prelid2, Clvs1, Panx1, Sptb, Lingo1, Ampd2, Kcnj10, Tmem256, Thrap3, Dok7, Necab1, Gpaa1, Vcpip1, Plxdc2, Fastkd1, Plcz1, Wnt10b, Cactin, Ift54, Lep, Iba57, Stam,
Iscu, Slc35b4, Pcnt, Rbfox3, Itga6, Ppm1g, Reep3, Tmt1a, Slc66a3, Fgfrl1, Eif4a1, Tulp4, Prss47, Rimkla, Slc44a4, Klhl6, Figla, Hnrnpu, Gm5082, Fbxw10, Ggta1, Atp5pf, Rps5, Rgl2, Snx15,
Zic1, Ivd, Tmem67, Mia3, Cbfa2t3, Lrrc23, Lamtor5, Smad1, Zfp407, Acbd4, H2bc12, Nradd, Polr3k, Cnot9, Cavin4, Rpf2, Gpd1l, Nrde2, Cideb, Tbc1d10c, Zfp451, Trappc2b, Phgdh, Pgd, Cdkn2b,
Wdr5b, Mroh5, Asxl2, Klhl15, Wdhd1, Jpt2, Zbtb41, Uhrf2, Zfp953, Blm, Nkiras1, Ddi2, Fn3krp, Mcph1, Trim72, Ankrd17, Arrdc3, Smpd4, Med15, Bbip1, Mef2d, Stt3b, Dnajb1, Tspan4, Pabpc4,
Kank1, Cnot7, Zfp248, Rgs16, Atp8b2, Card10, Lman2l, Dhdh, Pcif1, Pus3, Crem, Cep112, Eif3l, Cdk10, Tbck, Mesd, Zfp521, Mtnd1, Pck2, Gm12728, Ints13, Lims2, Plppr4, Sox15, Trak2,
Ide, Nkd2, Rpl24, Sorbs1, Adgrg2, Bcl2l11, Rpusd2, Kremen1, Edc3, Wipi2, Plekhd1, Ccdc186, Zfp384, Tmem198, Smim18, Casz1, Zfp768, Svep1, Prkag2, Igf2, Cep192, Creb1, Them6, Pfkfb3, Rspry1,
Zfp974, Zbtb33, Xrcc1, Mapk7, Nmt1, Zfp85, Ndufb5, Clec4g, Rassf8, Ubqln5, Hdc, Mroh7, Hectd3, Traj32, Ube2a, Itch, Mitd1, Snx12, Emx2, Slc22a7, Ss18l1, Taok3, Rad51d, Foxh1, Usp22,
Ppm1l, Gpc1, Prkcz, Slc35e2, Mims2, Lin37, Slc39a13, Nasp, Trbc1, Gps1, Zdhhc20, Phkb, Bend3, Rpusd4, Mrps24, Pdzrn4, Pola1, Lrp12, Aunip, Elf4, Ssc4d, Srl, Usp33, Cstad, Gusb,
Ppcdc, Pitpnb, Mme, Dnm1, Nbn, Traf4, Slc12a2, Trim25, Naglu, Gabrb3, Cycs, Pcdhga5, Atp5f1c, Rexo2, H2ac11, Kctd17, Pla2g2c, Chordc1, Cdr2l, Ercc8, Nrp2, Plbd2, Decr2, Hadhb, Ces3b,
Rcor1, Ccl27a, Dlgap5, Vkorc1, Rps6ka3, Prpf31, Sulf2, Ccdc92b, Pramel21, Rnf121, Anapc2, Gbp2, Srcap, Mpp7, Pdzk1ip1, Cox4i1, Mpi, Myadml2, H2ac7, Nfix, Timp3, Slit2, Amph, Becn1, Cln5,
Rcor3, Glmp, Grip2, Csmd1, Map4k3, Cul4a, Avp, Glipr2, Eif3k, Ppp5c, Cxxc4, Orm3, Matk, Bloc1s6, Slc60a2a, Ubxn1, Gm11146, Ndufa10, Eif2ak1, Ggt7, Tal1, Metap2, Adamtsl5, S100a6, Rcl1,
Mrfap1, Tubb4b, Lyn, Gm11110, Cd276, Armc6, Ly6g5b, Or10d3, Sh3gl1, Cstf2, Tecrl, Nwd1, Tmem121b, Slc29a2, Popdc3, Nod2, Cotl1, Krtap31-1, Fhip2b, Kctd10, Spz1, Smcr8, Cirsr, Crb1, Apoe,
Epha3, Thumpd1, Eva1a, Zfp867, Tekt1, Dctn6, Pcdhgb7, Cenpp, Fkbp3, Slc4a1ap, Agpat3, Nhlh2, Uspl1, Ssbp2, Clpx, Fabp3, Synj2bp, Ucp2, Pkd1l2, Riox2, Kpna6, Arhgap24, Ercc6, Pcp4, Fam90a1b,
Zfp663, Ginm1, Arhgef3, Ier2, Zfp563, Rpl35a, Spats1, Rgs1, Prkacb, Hmmr, Stx5a, Edaradd, Mcm7, Nars2, Efna2, Xndc1, Hmgb1, Gnpat, Cd48, Septin2, B3gat3, Ifitm5, Ilk, Fkbpl, Romo1,
Stard7, Hic1, Pnrc2, Gart, Plcd1, Cyp2j7, Aldh9a1, Slc36a4, Hpca, Cntd1, Ctu2, Gdf10, Atp5mc1, Hoxa11, Pcdh10, Inhca, Steap2, Glipr1l1, St3gal4, Vav3, Slc25a42, Tm9sf1, Mboat1, Ccdc177, Islr2,
Wdr48, Nostrin, Dusp6, Trappc6a, Trim59, Hsf1, Wdfy3, Vdr, Ifngr2, App, Cystm1, Cldn5, Zfp623, Chrm3, Syncrip, Ireb2, Or2y1g, Tefm, Mef2a, Zswim7, Cyp2r1, Slc25a10, Mapk13, Cmtm8, Gad2,
C1qbp, Cartpt, Sf3b1, Cops4, Phf7, Idh3a, Prkx, Rabep1, Pm20d1, Tcea2, Chchd1, Kcnab3, Nxph4, Mylip, Slc25a22, Tom1l1, Frmd3, Abhd3, Gpc2, Epb41l1, Dnm1l, Spr, Orc4, Tspyl4, Pcnx4,
Galnt2, Tango6, Mbd3, Brms1l, Myl4, Zbtb22, Sdhc, Tmem117, Zfp341, Ttyh1, Xrn2, Shoc2, Pin1, Tpra1, Nol11, Kat2a, AU041133, Kif4, Mrpl13, Pitpnm2, Trim8, Smtn, Chst8, Lonrf3, Zfp512b,
Il21r, Slc16a12, Helz, Apbb3, Lasp1, Setdb2, Ogt, Pdha1, Klhl28, Spata17, Slc27a4, Mgat4b, Col4a2, Mto1, Msh4, Glg1, Or52z12, Tbx4, Rpl38, Dynlt4, Fbl, Tpx2, Ube2ql1, Gadd45b, Stc2,
Ralgapb, Arhgap22, Vcpkmt, Serpina3i, Rras2, Carhsp1, Mia2, Mlst8, Nup54, Cdc25c, Chi3l1, Mt2, Tmem127, Cox16, Nsrp1, Peg3, Fgd6, Traj38, Erlin1, Tlr4, Mpz, Lmf2, Aldh1l1, Tmco4, Prr12,
Pigv, Sox7, Dhx57, Tnfrsf10b, Cdk12, Metrnl, Fh1, Arpp19, Cep95, Ccdc106, Zfp11, Ly6e, Skp2, Api5, Dmxl2, Cgrrf1, Inca1, Baalc, Pitpnm1, Antkmt, Axin2, Tmx3, Pepd, Ercc4, Ccdc102a,
Pld2, Mmp16, Rad54b, Lrmda, Bloc1s3, En1, Pgrmc2, Kifc1, Ensa, Apex1, Retreg2, Nptxr, Hoxc8, Mbnl1, Fech, Cdk7, Adh6b, Pramel7, Serac1, Glt6d2, Mansc1, Tmem203, Baiap2l2, Man1a, Ephb1,
Dync1i1, Ncbp2, Abtb1, Tmem164, Cryl1, Fzd7, Grcc10, Htr1b, Inhba, Ebpl, Tet2, Plcxd2, Cebpb, Clptm1l, Prrt1b, Ccdc38, Lars2, Hsd17b11, Acad11, Atf7ip, Cdc42se2, Rsbn1, Ankzf1, Tmem231, Cep250,
Cpxm2, Gli2, Myh4, Ankle2, Paxx, Slc24a3, Dux, Syne3, Nploc4, Dsc2, Cert1, Gba1, Fam178b, Lsg1, D17H6S53E, Elovl7, Gnpda1, Cdc42bpg, Ybx1, Or8d1b, Synpo, Hrob, Pecr, Stkld1, Vkorc1l1,
Cdc16, Ccdc14, Tmem161a, Fam43a, Nudt16l1, Wdr59, Psmd1, Tsx, Stau2, Gpatch4, Usp14, Smchd1, Thnsl1, Slc12a9, Procr, Tfcp2, C1ql1, Rex1bd, Abhd14b, Gyg1, Map2k1, Rps20, Tex264, Tnrc6a, Ntrk1,
Prr14l, Mettl15, Fbxl19, Atp5mc3, Pcdhga3, Hsf4, Podnl1, Bnipl, Rap1gap2, Oip5, Capn6, Cnr2, Gdpd2, Alkbh2, Actr1b, Ulk4, Msh3, Fkbp15, Yipf1, Cep295nl, Ly6g6e, Zpbp2, Cgas, Cndp2, Mgat1,
Fam89a, Gsta2, Myh11, Klhl25, Pxylp1, Fitm2, Fam222b, Nr2c2, Carnmt1, Cpped1, Cdh4, Hsp90ab1, Derpc, Myl7, Cyp2d22, Ifnar2, Gskip, Kash5, Medag, Slc38a2, Ch25h, Ptpn7, Fam184a, Rph3al, Cct4,
Pycr2, Dazap1, Setd6, Cenpn, Snx13, Orc1, Sart1, Hvcn1, Ttc16, Ccne2, Nudt1, Esyt2, Timm21, Oxt, Gatd1, Cpsf3, Got2, Ap1g2, Ptgfrn, Plekhg1, Prkd2, Col1a2, Mkrn1, Trgv7, Fbn1,
Ndufa1, Flot1, Mutyh, Slc37a4, Oxsr1, Rrp36, Lonrf1, Acad10, Apobec3, Epn1, Polr1a, Sult2b1, Nub1, Fezf1, Abcf1, Mkrn3, Npas2, Sprr5, Mettl6, Orc3, Fuz, Mvd, Akr1b1, Asxl3, Cltb,
Plpp1, Tnfaip8l2, Zmynd12, Cpsf2, Saraf, Igf2bp1, Nme5, Hddc3, Bckdhb, Piwil4, Nebl, Six3, Lrrc8b, Adipor2, Eed, Zfp1008, Ylpm1, Rflna, Dhx34, Lrch1, Homer3, Kcnd2, Esrra, Dcun1d5, Or51f1,
Atg4c, Ints5, Fgf2, Mcpt2, Trank1, Pigl, Dcaf8, Arhgap45, Syt11, Trim36, Stard5, Capn2, Tmed4, Pcdh18, Slc16a4, Ckap2l, Syvn1, Gm10800, Numb, Tomm34, Spats2, Entpd7, Csgalnact1, Rsph3a, Prrt2,
Ubap2, Zfp568, Celf1, Loxhd1, Magee1, Notch1, Brd7, Kcna1, Mapk8ip3, Rapgef1, Igfbpl1, Tuba4a, Rassf6, Stx17, Fosl1, Atl3, Smpd2, Fam110b, Efhb, Mef2c, Txndc15, Rbms3, Tmem126b, Patz1, Gm4861,
Rps11, Ikbkb, Kcne3, Cbfa2t2, Itga11, Proser1, St6galnac4, Gorab, Lrrc4, Gpr45, Xpc, Ccna2, Scml2, Tomm22, Rimbp2, Gm2237, Ppp4r2, Tial1, Fabp12, Anapc10, Kcp, Tomm20, Ctxnd2, Dcps, Iqch,
Snx3, Syt8, Tmem63a, Ccdc66, Miga1, Srp72, Jam3, Hpf1, Rgs19, Tmem64, Apex2, Smim10l1, Sike1, Chek2, Myo1h, Rims2, Mbip, Csrnp2, Amn1, Btnl9, Bicra, Riiad1, Kmt5b, Coq2, Spin1,
Jak2, Zfp536, Tmppe, Crybg2, Tgtp1, Bend5, Rorb, Ube2j1, Tfdp1, Cplane1, Elp6, Igfbp7, Ccdc112, Ermp1, Ly6g6c, Bmyc, Mynn, Dhx36, Smoc2, Ifrd2, Ing4, B4gat1, Slc5a12, Sypl2, Baz1a,
Pold3, Smim24, Mapre1, Taf5, Tmtc2, Ift22, Elf3, Lactb2, Col22a1, Adck2, Ssh2, Bin1, Simc1, Snap25, Ifi30, Trim9, Celsr3, Il2ra, Osbpl3, Cpne1, Rpn2, Wls, Pnkp, Taf13, Ap2m1,
Tnfsf12, Ssr1, Chtf8, Rilp, Rab34, Tro, Sra1, Eif2s3x, Afdn, Znrf3, Ppp1r12b, Hoxc13, Tas1r1, Dennd6b, B3galt4, Dtx2, Slc37a3, Fgf9, Ajuba, Clock, Zfp658, Zmym4, Fam20c, Pde10a, Gm28051,
Zfp605, Pitx2, Synpo2l, Nup88, Slitrk1, Prkag1, Tpgs1, Hmga2, Lix1l, Nkx6-2, Alas1, Ocrl, Ywhab, Cfb, Arl14, Eaf1, Ephx4, Chrna4, Bach1, Rtp4, Fpgs, Pramel18, Thbs1, Niban3, Cdipt,
Ccdc18, Anks6, Wdr38, Ces1g, Memo1, Dynll1, Siral2, Marchf3, Det1, Leg1, Hes2, Ppp4r3a, Spata3, Gm26897, Helq, Tbk1, Plekhg2, Slc7a4, Maip1, Ndufb2, Zranb2, Dgkg, Hmgn3, Zcchc9, Mtcp1,
Zfp507, Dna2, Sri, Cd44, Acss1, Prss8, Mterf4, Wdr5, Rab11fip3, Rnf2, Trim28, Sin3a, Traf3, Slc35f6, Sox8, Exoc3l4, Mecr, Ccdc12, Uaca, Tent2, Pde6d, Oprd1, Atp13a3, Vamp8, Samd7,
Gimap1, Dmac2, Hip1, Prickle2, Nlrp10, Pi4k2b, Peg12, Srsf10, Etnk2, Slc38a1, C1qtnf7, Traj27, 1700020L13Rik, Zcchc17, Ptms, Crocc, Plekhb1, Afg3l2, Msantd1, Rin3, Tmem266, Rbm14, Ehhadh, Odad3, Ccar1,
Rpl23, Ttf1, Cav2, Adipor1, Anxa6, Polr2a, Wdr4, Abcc5, Wasf1, Zfp932, Pik3r4, Stxbp5, Fam117b, Rhebl1, Zdhhc17, Entpd1, Tep1, Vps45, Kcnq3, Kif5b, Ano2, Tspyl1, Trappc11, Omt2a, Ctc1,
Oplah, Ppp1r3e, Hnrnpl, Ttll13, Haus6, Pprc1, Mrps17, Dohh, Huwe1, Ptgfr, Cggbp1, Urb1, Pik3cd, Pet100, Gnai2, Mtss2, Apbb1ip, Acta2, Timm8b, Scn1a, Smim41, Hjv, Cilk1, Cd320, Tbc1d5,
Tmem163, Cfap119, Nab2, Mcts2, Drc10, Chrna1, Lmod1, Clta, Arl8a, Vgll1, Col12a1, Prpf38a, Lama4, Npy6r, Rdh5, Ltbp1, Laptm4a, Chdh, Ntaq1, Kpna4, Pla2g12b, Prrg4, Mtmr3, Neil3, Hid1,
Lgr4, Nipal1, Ppfia1, Rnf214, Oser1, BC029722, Phf23, Btbd19, Anxa10, Tmem52, Casp8, Tmem82, Dpp8, Rfx3, 4930544L04Rik, Epg5, Cirbp, Pls3, Fhl5, Ptx3, Tnnt2, Trip12, Rela, Rad52, Ppp1r14a,
Dyrk1a, Ang, Atxn2, Tor1aip2, Dnajc7, Fmnl1, Ssh3, Smim3, Hspa12b, Ctxn1, Phldb2, Sec24b, Tspan32, Fhl3, Pex12, Nodal, Rps12, Prdm15, Slc67a2, Terf2ip, Pbxip1, Pacsin2, Myl9, Flvcr2, Neurl4,
Pmvk, Ube2c, Rsu1, Susd2, Slfn5, Gemin5, Dclre1b, Proz, Trim12a, Bloc1s1, Hsbp1, Fbxo17, Fxyd2, Zfc3h1, Lum, Slc26a7, Slc61a1, Rpa3, Pcgf6, Zfyve19, Pi4k2a, Fzd6, Abca3, Usp18, Irs1,
Abhd11, Chst12, Stx7, Pgap3, Cadps2, Exog, Cops3, Srp14, Aldh1a3, Pappa2, Zfp580, Zc2hc1c, Slc27a3, Prx, Ift172, Zfp62, Usp34, Sez6l2, Eps8, Adam10, Mvb12a, Rpp25l, Greb1l, Limk2, Champ1,
Ccdc24, Sack1d, Matn2, Tcf19, Gdpd5, Leprotl1, Serpinb9, Arfgef2, Rpia, Bag5, Bche, Klhl5, Cdcp1, Arhgef19, Tmem179, Zhx2, Gna14, Rccd1, Tbx15, Irs3, Tmem210, Etfb, Gtf2a1, Zfp114, Pam16,
Gbp7, Oxr1, Cacfd1, Arsi, Ccs, Itpk1, Mn1, Lnpk, Spon1, Ssbp4, Tmem71, Mettl4, Cdk5rap3, Rars1, Fbxo42, Pla2g4b, Nme3, Nupr1, Cxxc1, Sowahc, Abhd12, Praf2, Pacsin1, Wdr37, Bcl7c,
Rps6kb2, Tgfb1i1, Ewsr1, 4930404H24Rik, Pik3c3, Ap3s2, Setx, Armc9, Gm3625, Stk38l, Lztr1, Tle4, Pnpt1, Trav12-3, Akip1, Fubp1, Ca7, Ccdc150, Acss2, Klf10, Yju2, Capn8, Casp12, Tiam1, Cenpo,
Eci2, Commd4, Itgb1bp2, Hycc2, Mmab, Birc3, Sel1l3, Mpp3, Ahsa1, Dipk1b, Slc29a1, Vcp, P2rx3, Nfe2l3, Cops9, Slc6a21, Fam114a1, Dhx38, Stk39, Fgd5, Rab5if, Cope, Kcna4, Dnajc19, Rbck1,
Metap1, Plau, Timm17b, Eif5a, Antxr1, Os9, Blcap, Lrrc61, Ppp1r13l, Faxc, Hnrnpa0, Zscan26, Pag1, Fut4, Rbfox2, Bbs12, Dus1l, Ccin, Amer1, Ctsz, Adamts9, Whamm, Ppig, Myl3, F8,
Ftsj3, Tcirg1, Kazald1, Osbpl6, Ncoa7, Evc2, Dazap2, Tex10, Stoml2, Zfp119a, Tmt1a2, Acot13, Tmem129, Casp8ap2, Vwce, Mcmbp, Metap1d, Tasp1, Rragd, Smim8, Rad51b, Gngt2, 2200002D01Rik, Jkamp, C1qtnf12,
Tor3a, Tnpo3, Tex12, Zbtb7a, Gm17402, Aqp8, Tmem220, Abcg1, Eif4b, Rab8b, Ubap2l, Brwd1, Vps28, Glod4, Cyp4f18, Tnfsfm13, Pax9, Pfn4, Fzd5, Syngr2, Zfp111, Harbi1, H1f8, Bacc1, Ceacam3,
Ifi44, Nedd1, Kcnj8, Frrs1l, Mex3a, Sh2d6, Pomgnt1, Ankrd1, Ppp1r12a, Cx3cl1, Rps6ka2, Cngb1, Dclk1, Gm17455, Bms1, Naprt, Psenen, Igfn1, Dgkd, Btbd8, Cadps, Exosc8, Faah, Cept1, Pip4k2a,
Dok1, Rbm8a, Adamts20, Tor4a, Cpne5, Lin7c, Ik, Catip, Sorbs3, Ppt1, Kif18a, Gstm1, Capza3, Zfp791, Sdha, Samd1, Rps10, Rngtt, Ark2n, Taz, Cit, Ndufs6, Cntnap5a, Ttc4, Sirt6,
Igkv1-35, Cul5, Csrp1, Cttnbp2, Vgf, Mrpl48, Stat6, Brip1, Gm26566, Gprin3, Lrif1, Epb41l4b, Cadm4, Ica1, Septin11, Mxra7, Mthfsl, Ap5b1, Ccdc181, Gtf2ird2, Asb1, Elovl6, Ccm2, Cadm1, Erg28,
Gpr22, Mlana, Gpr149, Tmem182, Tspan9, Nckipsd, Trim23, Naa40, Mllt3, Sdc4, Fbxo31, H2bc18, Samm50, Zfp35, Nras, Tmem120a, Crh, Trit1, Cfap20, Zfp606, Bcl3, Dnaaf6, Natd1, Nsun4, Gzf1,
Lin7a, Klhdc2, Alkbh6, Med18, Pvalb, Ccdc74a, Irx2, Plod1, Prr16, Golm2, Avl9, Unc13d, Loxl1, Col8a1, Dennd1b, Sanbr, Ppp1r35, Apbb2, Asphd2, Usp2, Ctnna1, Fzd1, Lgals4, Hdac10, D630036H23Rik,
Mthfd1, Smyd5, Morc2a, Ilf3, Cops7a, Ip6k3, Ppa2, Rpl21, Phldb1, Hrk, Adnp2, Sphk2, Pagr1b, Zfp637, Ccnl1, Elmod3, Slc60a2b, Zfp366, Tmem232, Dis3l, Fbxo8, Setd1b, Hsp90aa1, Hspb1, Rimklb,
Lsp1, Pde11a, Wdr91, Pla2g15, Abcd1, Rnf31, Tada1, Chic2, Tmem242, Slc35d2, Zbtb49, Zfp287, Mgll, Vash1, Vat1l, Akr1c6, Arfgap1, Snf8, Acot8, Gm20431, Snrnp70, Kri1, Cnbp, Pdp1, Nucks1,
Cmc4, Rabgap1l, Gp1bb, Maneal, Srebf1, Dnajc2, Rnft1, Ptn, Slc30a5, Tm4sf1, Dhx35, Slc22a17, Hemgn, Prl2b1, Psma6, Tab3, Nop58, Cox6a2, Ttll5, Dpagt1, Rps6, Ints3, Lonp2, Prnd, Ddx10,
Vcam1, Srf, Nhej1, Pheta1, Mnmip1, Zhx1, Gfpt1, Rasl11b, Prss23, Bcor, Neil2, Pik3cg, Cutc, Arf2, Gm10718, Ehd1, Taf7, Arg1, Depdc1b, Pcdh1, Hspb9, Slc28a2, Hps3, Pacc1, Fuca2,
Ago1, Ankrd29, Tacc3, Ntm, Togaram1, Ahcyl1, Eva1b, Tnfaip8, Inafm1, Tpmt, Asap1, Disc1, Trib1, Pkm, Gpr88, Tctn1, Gchfr, Ntng2, Mmp14, Aifm3, Ssr3, Gm5447, Myd88, Vcan, Sntb1,
Xirp2, Gm11042, Atp6v1f, Ticrr, Slc25a43, Peds1, Arih1, Igtp, Osgin1, Amigo3, Mau2, Kcne4, Abt1, Acbd3, Mnx1, D16Ertd472e, Dnase1l3, Ralgps1, Rbm12b1, Fut10, Zbtb37, Smarcd1, Gm9978, Atp7b, Med30,
Zfp169, Kifap3, Kcnh1, Mlxipl, Clic4, Mroh2a, Adhfe1, Ly96, Abitram, Kdm2b, Gm9821, Qsox1, Tjp1, Rplp0, St6galnac2, Zw10, Fzd9, Agpat2, Hsph1, Psip1, Drc11, Tdrd7, Dixdc1, Ube2d3, Eef2,
St8sia6, Arsk, Rab4a, Atmin, Slc6a1, Cpne3, Samhd1, Pik3cb, Lnpep, Arhgef15, Ing5, Fkbp14, Wdr81, Skap1, Jrk, Pigc, Dvl1, Dpysl2, Pgp, Zfp365, Nqo2, B4galt1, Hspa1a, Slc19a3, Haus3,
Luc7l, Ddo, Btg3, Chrdl2, Specc1, Mtfp1, Man2a1, Glt8d1, Sh3bgrl3, Psrc1, Esx1, Tmem179b, Plcg2, Zfp442, Hspa13, Tufm, Scg2, Zfp397, Foxj1, Fam222a, Gm29427, Dscam, Glrx, Chd4, Dhrs7,
Adamtsl2, Sdhb, Sfxn5, Irf1, Ppp1r3a, Yy2, Ebp, Prpf6, Islr, Rubcnl, Agtpbp1, Tfe3, Siglece, BC024978, Elovl3, Smap2, P2ry2, Adgrv1, Sertad1, Alg11, Stx16, Gm5468, Fga, Ids, Abcd3,
Parm1, Dpy30, Scamp2, Smim29, Camta1, Extl2, Zbed3, Sec31b, Plin2, Atrnl1, Pgghg, Isl2, Slc30a9, Ccni, Nim1k, Ubqln1, Cryzl2, Uqcrc1, Psmf1, Lce1l, Accsl, Sgsh, Sh3kbp1, Ccnd3, Sgtb,
Pcdhgb6, Pus7l, Ilkap, Rbm5, Btbd6, Cpxm1, Ndn, Desi2, Cenpk, Zc3h10, Tmem161b, Colgalt1, Slc46a1, Ppp2r2d, Rfesd, Cox7c, Mepce, Camk1g, Hoxb4, Pfdn5, Dpy19l3, Lrrc8d, Usp8, Srpk3, Nova2,
Capn15, Gpi1, Rfc2, Kcnrg, Msh2, Gpat4, Col10a1, Zfp579, Dnttip1, Rnf141, Aldoc, Tlnrd1, Timp1, Sik3, Zfp709, Alg14, Cul3, Hacl2, Fgfbp3, Leo1, Kcnh2, Kcnmb1, Rin1, Neu1, Oxa1l,
Amdhd2, 6330409D20Rik, Mcee, Tmem38b, Usp30, Rnf144a, Ino80, Proser2, Mrs2, Rapgef2, Tmem115, Galnt6, Tsen54, Tanc1, Cdc26, Cox11, Mul1, Prps1l3, Dnm3, Aup1, Dse, Gm10699, Rpl9-ps6, Mogs, Nynrin,
Cryba2, Rps25, Sod1, Fhl4, Rhou, Med17, Gm13889, Orai2, Gpx7, Mcam, Hebp1, Dhrs2, Fgfr3, Ptma, Sirt1, Mmgt1, Cox10, Tbc1d20, Gtf2h1, Utp11, Zbtb34, Soat2, Usb1, Lgals2, Ubfd1,
Lrp3, Agt, Zc3h11d, Abcg8, Ankrd2, Cfap69, Vasn, Sox13, Gjb1, Gpkow, Eri2, Tmsb15a, Gm13547, Mid1, Mrpl24, Trmo, Cbx4, Cep68, Ube2o, Smpdl3b, Mtbp, Atm, Rhobtb1, Got1, Mxd3,
Add2, Akr1b8, Nek6, Esrrg, Ap3s1, Mmaa, Mios, Tsc2, Fbxo9, Tnc, Zfp146, Pde4a, Fam3c, Srp19, H1f2, Micu3, Ppp1r3d, Rps6kc1, Ggt5, Mccc2, Tnfaip2, Ralgapa1, Unc13c, Nucb2, Cstf2t,
Rbm17, Cald1, Rtcb, Cfap299, Zfp551, Ptprc, Actl11, Wdr17, Dhx30, Tmem116, Il1b, Fgfr1, Gm5127, Casc3, Ccnt2, Dcun1d3, Esrp2, Smpdl3a, Fam174a, Cnmd, Gm5134, Ap3d1, Chst15, Nr0b2, Cat,
Adm, Rbis, Utp6, Cenph, Rpl3, Cmtm4, Psmd10, Stard4, Gm5464, Fhad1, Sprr2h, Pogz, Ndufa9, Maml1, Cfl1, Il6st, Tatdn3, Septin1, Cutal, Pofut1, Cybc1, Gm12830, Utp3, Shprh, Cdiptos,
Pdia6, Ctbp1, Adrb2, Irf2bpl, Dhrs11, Cfl2, Slc4a2, Adcy8, Dcph1, Adgre5, Mark1, Rbm27, Sdhd, Tsnaxip1, Cyp27a1, Rhobtb3, Lap3, Fam163b, B9d2, Cyp2j9, Elmod2, Tle5, Ripk2, B4galt4, Tmem219,
Ppox, Lin28a, Cradd, Ldlrad4, Alkal2, Smagp, Palm3, Eif2b3, Strn, Nxpe3, Tm6sf1, Zfp523, Arc, Prodh, Ubr3, Gdap2, Pik3c2b, Ltn1, Robo2, Dpysl5, Rarb, Asb10, Selenoh, Bag3, Cyp39a1,
Slx1b, Ripply2, Itih2, Eif2s1, Map3k7, Rpl14, Fam187a, Eif3m, Tceal8, Slc7a15, Supt5, Rab5a, Rgcc, Ldb3, Gemin6, Prpf40a, Oas3, Abi2, Mob3c, Arhgap6, Plekhg4, Psmd4, Zfp715, Mgrn1, Zfp664,
Eef1d, Pym1, Oxnad1, Pax4, Flii, Upf2, Adk, Fam216b, C3, Zcchc10, Tnfrsf11b, Rnf8, Trim58, Kcns3, Paip2b, Pigz, Mrps31, Tead2, Foxb2, Atp2b4, Chek1, Ern1, Fiz1, Csf2rb, Rcsd1,
Atp5me, Pgk1, Pcsk4, Pdlim4, Lratd1, Anxa3, Tmem97, Trim5, Ube2q2, Aida, Izumo4, Mrpl2, Pgm5, Rims1, Cebpz, Tgm7, Tatdn2, Cep83, Ndc80, Ralgds, Ebag9, Fhip1a, Zfp91, Dis3l2, Aatk,
Slitrk2, Snai2, Reep4, Cenpx, Smim14, Polr2k, Hey2, Gbe1, Zzef1, Sh3bp2, Mid1ip1, Acot4, Slc71a2, Lalba, Plekho2, Nubp2, Pcgf2, Dhfr, Gm26938, Klhl2, Inip, Ccnf, Dll1, Psen2, Dtl,
St7l, Tgm2, Ccnyl1, Hrh3, Smurf2, Cbll1, Zfp707, Dido1, Pias3, Cbln2, Parp8, Colec11, Gfus, Raver1, Rasal2, Odf2l, Oxld1, Ppp4r4, Rplp2, Nufip1, Sart3, Tbc1d1, Tsc22d2, Vps39, H2-Q4,
Aqr, Emsy, Noc4l, Mlec, Fgd4, Iqcb1, Cdh11, Primpol, Zbtb44, Adora2b, Zfp280d, Hnrnph3, Cul2, Rab1b, Scara3, Polr1e, Ckap5, Dusp7, Tmem201, Cacng2, Gltp, Septin10, Treml4, Zfp759, Cnih2,
Kif1a, Vma22, Unc45a, Fmo1, Foxk2, Pml, Per1, Spag4, Srpk2, Rnaseh2b, Arl6, Endod1, Lrrc9, Spsb1, Npy, Cyp17a1, Tcf12, Pitpnc1, Capn3, Fmo6, Gng4, Rsrp1, Adck1, Pnisr, Clhc1,
Rassf1, Gps2, Rnf26, Fgf1, Akirin2, Vsnl1, Pde8a, Ccdc9b, Mcm3ap, H2bc27, St3gal3, Trp53bp2, Phf6, Tns3, Lrrc66, Ift57, Mlxip, Irag1, Med4, Zkscan17, Actl10, Tcea1, Mtnd6, Gab2, Zscan21,
Tex29, Nagpa, Zwint, Igf2r, Zfp943, Cys1, Clstn2, Top2b, Tgs1, Akap8l, Atg2a, Fbxw4, Oaf, Slc16a9, Pdik1l, Lrrn4cl, Il4ra, Abtb3, Srsf6, Ddx42, Msh6, Npepps, Adgrf5, Dennd6a, Rpusd3,
Slco2b1, Sdhaf1, Fimp1, Fbxo34, Epop, Timeless, Foxk1, Iah1, Isl1, Rpl22, Ndufaf3, Arhgap20, Cel, Gadd45a, Bcl2, Ifi35, Ankrd55, Zfp524, Mterf1b, Sphkap, Sass6, Rab18, Disp2, Tmem60, Zc3h3,
Adam21, Zmym5, Wbp1, Phyh, E130114P18Rik, Mrrf, Gmppa, Camta2, Plekhf1, Ap4s1, Tenm3, Snx19, Nr2f6, Btnl10, Dennd4a, Serping1, Hdac6, Dbr1, Slain2, Exoc5, Klhl36, Kctd2, Lmx1a, Ubn1, Sox6,
Elmo2, Pde1b, Thop1, Abcb9, Nckap5, Gnpda2, Agfg2, Uba3, Spry4, Mybl2, Arhgap26, Suz12, Dr1, Mettl18, Fasl, Sfxn4, Iffo2, Qsox2, Cavin2, Dusp10, Gpr176, H2-T10, Kctd21, Hand1, Eid2b,
Mospd2, Mettl26, Kansl1l, Fbxo28, Rps13, Liat1, Tfrc, Ncln, Slc39a2, Zfp281, Cracr2b, Wdr90, Acp7, Srfbp1, Zswim3, Col6a6, Ttc1, Mdfic, Src, Adrb3, Vim, Stk11ip, Cipc, Sec11c, Traf3ip2,
Adat2, Pnpla6, Zfp444, Raly, Scyl2, Selenon, Fam161a, Ash1l, Foxa3, Fzd2, G430095P16Rik, Mpp2, Mdh1, Mup5, Klhdc8a, Trim12c, Ap4e1, Ciao2a, Phyhip, Igf1r, Lrtm2, Gnas, Sqstm1, Cfap221, Ube2e1,
Csdc2, Dact3, Mllt6, Klf16, Ilrun, Rora, Polr2c, Tspan12, Fndc3b, 4930553M12Rik, Tcte2, Rab3d, Sptssa, Med29, Fbf1, Sec23ip, Ramac, Aph1b, Ikbkg, Hadha, Matn3, Alyref, Nek2, Arglu1, Lekr1,
Zbed4, Gphr, Ago2, Scube1, Efcc1, Slc44a2, Akap9, B3galnt1, Irak1, Rapgef3, Cc2d1b, Rnase4, Hpcal1, Rsl1d1, Kazn, Hpdl, Lgi3, Creb3l1, Npas4, Mocs3, Map3k11, Limd2, Rtn4ip1, Msh5, Zfp646,
Pcgf3, Yipf3, Cdkn2d, AB124611, Nqo1, Kcnj11, Entpd6, Sergef, Adar, Rtp3, Fads2, E2f5, Wbp4, Gabrb2, Cysrt1, Gm21719, Ptpn13, Timm8a1, Stc1, Fstl5, Nt5c, Lrrc73, Kyat3, Meis3, Rab39b,
Clns1a, Zfp597, Vps52, Ntn1, Snrpa, Rps15a, Fez1, Ngdn, Or2o1, Cdc40, Kdm4b, Ccl2, Rdm1, Dctn2, Rapgefl1, Copb1, Rph3a, Fyb1, Btrc, Impact, Dip2c, Tmem63c, Dkc1, Pusl1, Gabrb1,
H2ac18, Krtap14, Krtap28-13, Pou2f1, Whrn, Ptger2, Palmd, Iigp1c, Morf4l1, Zfp280b, Katna1, Cnksr1, Zbtb1, Ddias, Fen1, Cnp, Bahd1, Nrxn1, Cog3, Arhgap23, Parp16, H1f3, Rcan1, F830016B08Rik, Polr2b,
Six5, Psmc3ip, Kcnc3, Dnpep, Adamts5, Alkal1, Itprid2, Syt14, Sh3rf2, Secisbp2l, Fmo5, Rsrc1, Map3k4, Aurka, Sema6d, Psme1, Nisch, Phka2, Hsd17b7, Wdr44, Ripk3, Clcn2, Fmn1, Idh3b, Rfc3,
Map2k4, Tex2, Qrich1, Eml2, Rtkn2, Gm20422, Cacnb4, Lrp1, Med13, Ubald2, Psmd11, Zfp362, Fancd2, Blmh, Cap2, A430033K04Rik, Nbeal2, Zc3h12c, Armcx5, Art5, Frs2, Rasd1, Ano4, Defb25, Aebp1,
Insig2, Ten1, Tmcc1, Setd2, Atp6v1b1, Inpp5f, B130006D01Rik, Lypd1, Vangl1, Rxrg, Zscan22, 1700028K03Rik, Ncstn, Vps35, St14, Plagl1, Nkain4, Camk2n1, Crip1, Nadsyn1, Tceanc2, Ramp2, Il1a, Morn4, Zfp51,
Ntan1, Tmbim6, Iqsec1, Napb, Ets1, Dgka, Phb2, Pgm2l1, H2az2, Prkcq, Rragb, Mcm10, Slc9a5, Dap3, Tfpt, Erbb2, Ascl5, Isca1, Mapk14, Tomm70a, Zfp558, Fbxo22, Igf2bp2, Dnajb4, Psmb3,
Dph7, Cep162, Ahi1, Hexd, Sncg, Tbc1d2, Aldoa, Resf1, Mtnr1a, Sirt2, Hmg20b, Rnf5, Sbds, Rap1gds1, Ddx39b, Vwc2l, Letmd1, Klhl29, Babam2, Susd4, Inf2, Rbm18, Rnls, Doc2g, Prr13,
Vegfa, Sec16a, Rpl10a, Rdh13, Sla, Clpp, Nsg1, Slc2a5, Inpp5d, Fkbp10, Ccdc63, Arnt, Lyrm1, Smpd5, LTO1, Cbr3, Ankfy1, Pex14, Anp32e, Msrb3, Enthd1, Dusp13, Bet1, Cfap53, Bpgm,
Crip2, Gm21969, Utp23, Pyurf, Npm3, Rnf40, Tigd5, Mtfr1l, Ddx31, Dffb, Tspear, Tph1, Emc6, Adgrf1, Fam131a, Srsf1, Hipk3, Riok3, Gpsm1, Dusp4, Mrln, Plekhh3, Slc2a4, Elapor2, Tmem38a,
Brf1, Pdlim7, Clasp2, Coq9, Coxfa4l3, Usp10, Alyref2, Ldhd, A730049H05Rik, Ctns, Lig4, Sfxn2, Gypc, Actr5, Drosha, Rps26, Gipc1, E2f3, Clec18a, Rasa2, Nrdc, Elobl, Wwp1, Chmp5, Adgb,
Wipf2, Plac1, Fdx2, Hoxa6, Fer1l4, Eif1ad, Exoc1, Itgb6, Cdon, Dtymk, Erv3, B4galt5, Plk1, Fmnl3, Herc1, Slc38a6, H2bc3, Zfp786, Xxylt1, Gnptab, Zrsr2-ps1, Mettl22, Trim56, Abcd2, Golgb1,
Gm9918, Abca4, Hras, Gm20661, Acaa2, Trmt5, Sacs, Nme4, Ifit2, Usp53, Ppp1r26, Als2, Atp5mk, Steap1, Ddx56, Sema5b, Fbxl5, Tbr1, Rbpjl, Lrp11, Tmpo, Rpap3, Pskh1, Cul4b, Nr1i2,
Fam76a, Stip1, Pitx1, Fam91a1, Ptprt, Aste1, Tmem151a, Ppil6, Mims1, Sod2, Rps4x, C1s1, D8Ertd738e, Ube2m, Vps13b, Zfp622, Dnajc5, Tbx3, Tnr, Slco4a1, Tmem230, Cited1, Mob4, Slc26a11, P2rx2,
Zfp697, Nbl1, Mogat1, Ptpn23, Lgals12, Zfp941, Kcnip2, Slc35c1, Eid2, 3425401B19Rik, Armc5, Nop53, Nolc1, Trarg1, Ascc1, Phyhd1, Bnip2, Arid2, Prr5l, Tcp11, Rbp1, Dennd4b, Slc44a3, Rpl27a, Wdr75,
Birc5, Snrpe, Atf6b, Hat1, Septin6, Tmsb4x, Xrcc3, Jak1, Egr1, Trim30a, Rnf38, Mfsd2b, Etfrf1, Mier3, Zfp438, Cypt2, Btbd10, Uqcc5, Paqr5, 4930550C14Rik, Spg7, Rgs12, Mgst2, Lpcat1, C1d,
C8g, Khdc4, Utp25, Ppp6c, Ncapg, Paqr7, Hs3st6, Kantr, Lmln, Trp53i11, Drc3, Angptl4, Odaph, Tmem120b, Smg6, Etv5, Crim1, Rarres2, Zbtb11, Dnajb2, Pole3, Spty2d1, Snx9, Atp2b1, Ppp4c,
Plekha6, Tyw1, Myadm, Gramd2b, Ppef2, Capns1, Slco3a1, Runx2, Rbak, Bcorl1, Bik, Rnase11, Slu7, Uevld, Uap1l1, Gpr20, Tbcel, Sap30bp, Ccdc88c, Asb11, Ikzf3, Adcy6, Dbil5, Ccdc62, Uchl3,
Aak1, Arb2a, Tnfrsf14, Lmbr1l, Selenbp1, Btbd16, Or13j1, Rab28, Ncdn, D030025P21Rik, Rem2, Creb3l3, Nfic, Dnaja3, Asns, Fbxl12, H2aj, Isg15, Dmd, Met, Spata1, Ggct, Ykt6, Dek, Abhd14a,
Hmcn2, Gm28042, Des, Dnal1, Akr7a5, Rptor, Rbm22, Ltk, Gon7, Ddah1, Alg8, Insc, Scn1b, Mad2l1, Nop56, N4bp1, Chuk, Itga3, Chit1, Slc35e4, Ap4m1, Mysm1, Sec23b, Zfp369, Tmem35b,
Sspn, Tex19.2, Abca17, Pard6a, Zfpm2, Gkap1, Btg4, Scube2, Itga7, Cfap100, Cdk5rap1, Pdhx, Acsbg2, Commd10, Prrc2b, Otub2, Mcm4, Cox4i2, Ap1s1, Ptpn6, Hrh1, Phf20, Nectin2, Slc9d1, Stat3,
Tll2, Cdca7l, Coro1a, Erich1, Thoc6, Lrba, Smim11, Nod1, Itpripl2, Zfp101, Gna12, Adgrl2, Mipol1, Ssna1, Marchf10, Pxn, Nf1, Hmgn5, Rpp30, Atxn7l2, Chm, Micos10, Alx1, Edn3, Epo,
Hdac7, Pspc1, Rreb1, Otud7a, Hook2, Tprn, Tsen15, 3300002I08Rik, Btbd7, Tmem79, Ganab, Map7d1, Satb2, Mad1l1, Aurkb, Atpaf2, Fchsd1, Sema6a, Serp1, Cfap263, Spryd4, Herpud1, Lrp1b, Tspan15, Nav2,
Brd3, Or6d14, S100a13, Cuta, Uqcc6, Eif2b4, Prag1, Krtap13, Kif3a, Frat1, Fam168b, Ms4a6b, Foxa1, Gprasp1, Cracd, Nkd1, Mpzl3, Slfnl1, Phkg2, Capza2, Ift46, Mboat7, Wnt10a, Chchd5, Atp8b3,
Emc10, Nell2, Anapc11, Zfp553, Dpf1, Tspan11, Macroh2a1, Pard3b, Brd10, Gimap4, Phka1, Cp, Vps37b, Cpeb1, Usp32, Sapcd2, Gcsh, Ap1m1, Smad5, Hoxa3, Atp5mc2, Tent4a, Itpkb, Tuba1c, Nherf1,
Dgcr8, Cttn, Tmf1, Aig1, Syp, Sfi1, Spred3, Arl16, Uqcrc2, Tut1, Dab2, Hexim2, Nsmf, Ndrg1, Vav1, Ing3, Gbp9, Adamts1, Dusp11, Tacc2, Has2, Fbxo48, Cd3g, Hic2, Dram1,
Chga, Polr2h, Vhl, Tom1, Ergic2, Cfi, Zfp367, Col11a1, Prps2, Rbp2, Osr2, Lcmt1, Hsd17b4, C2, Psap, Ptprg, Fank1, Agbl2, Dapk1, Trmt1l, Tsc1, Nfib, Plcb3, Gga1, Phrf1,
Dcakd, Efna3, Glud1, Calb1, Atf4, Pctp, Arrdc5, Qpctl, Fam181b, Gsk3a, Mybphl, St8sia5, Rundc3a, L1cam, Pygb, Robo1, Mrpl38, Gm28043, Zfp46, Rwdd2b, Plrg1, Duoxa1, Tm6sf2, Mab21l2, Exd2,
Zcchc7, Wdsub1, Cwc27, Rpl22l1, Ccdc154, Dock8, Suv39h1, Zfp420, Cdca7, Shpk, Vwa7, Fbxo33, Tjp2, Pabir1, Tnfsf13, Mapk6, Speg, H60b, Hadh, Smpx, Zgpat, Arhgap27, Set, Ankmy2, Col13a1,
Dusp12, Kank4, Ptprk, Aip, Ammecr1, Aven, Eif3j2, Zfp799, Otp, Clcn6, Nudt21, Grik4, Fnbp4, Sct, Atg10, Cfap126, Zfp866, Top1, Aacs, Crmp1, Mlph, Igkv8-19, Sf1, Erp29, Ankrd26,
Hnrnpab, Mindy2, Arhgef25, Cd37, Zc3h13, Stx3, Fanci, Sub1, Cgref1, Ksr1, Entrep1, Bccip, Gm9936, Ptk7, Ogfrl1, Cep57, Tmem267, Nadk, Tet1, Slc39a6, Tbc1d8, Trappc2l, Ptbp2, Ppp3cc, Mapkapk5,
Il17d, Mall, Ift122, Pld3, Pax3, Zmat1, S100a11, Pofut4, Rhog, Cenpa, Rab10, Bard1, Ube2g1, Wdcp, Syngr4, Rlf, Cyb561d2, Esco1, Uap1, Znhit3, Sugp1, Magohb, Hspa1l, Myog, Tbccd1,
Ints9, Ntsr2, Cant1, Gid4, Creb3l4, Sack1b, Nemf, Ccdc15, Zfp184, Chka, Zkscan16, Ccdc157, Dhx37, Bmp2k, Nxf1, Lrfn4, Fibcd1, Dnai3, Atp8a2, Knop1, Pold1, Csnk1e, Usp3, Pot1a, Gpam,
Ptges, Fbxl22, Sparcl1, Xkr4, Arhgef7, Atrx, Khdrbs1, Myh7b, Gjc2, BC106179, C8b, Papss1, Ccdc137, Frg1, Tnfrsf18, Med9, Jcad, Sp1, Nuf2, Eln, Drgx, Plp2, Krt19, Fut8, Arhgap35,
Polr1g, Fbxo46, Nfkb1, Tymp, Urgcp, Rrh, Sfrp2, Edrf1, Scgb1b2, Dct, Tspan17, Sumf2, Fbxw7, Ppie, Atp11b, Acbd5, Dnai2, Donson, Azin1, Cds1, Mrpl15, Pstk, Mrgprf, Plekha7, Zfp41,
Ptges3, Gnat1, Zfp748, Ucn, Rps15, Ky, Akain1, Zfp871, Kif14, Slc39a3, Runx1t1, Mamdc4, Abcc1, Wrap53, Htr6, Supv3l1, Mtmr1, A130057D12Rik, Shisal2b, H2ac21, Cfap251, Mblac2, Fancb, Thrsp, Garin1a,
Eri1, Nrl, Slc66a1, Mycbp2, Hcn4, Rita1, Map1a, Jph1, Erap1, Rpl39, Man1a2, Trim38, Camk2g, Ep400, Prodh2, Wnt11, Eml4, Gabrr2, Prpsap1, Arl14ep, Dot1l, Atic, Col23a1, Ptprm, Sema3b,
Trmt61a, Alg13, Ssr2, Xrra1, Prpsap2, Klhl11, Trip6, Erbb3, Ipo4, Otoa, Ost4, Sh3glb1, Zfp36, Bfsp2, Jrkl, Insyn2b, Napa, Ing1, Dgkz, Btn2a2, Taok1, Senp5, A4galt, Zfp984, Rsrc2,
Zkscan4, Zyg11b, Sdcbp, Upk1b, Lrrc72, Ighg2c, Ndufs1, Mat2a, Psmc4, Gtf3c4, Alkbh3, Cbl, Sgsm1, Armc8, Depdc7, Tdrkh, Gsta4, Hba-x, Efna1, Sprr1a, Olfml2a, Zcchc24, Tfap4, Prmt5, Fbxl6,
Btbd9, Fkbp8, Kdm3a, Trmt2b, Dbt, Plac8l1, Usp40, Zfp7, Zdhhc18, Ubl4a, Atp5f1b, Exosc1, Mroh1, Arfip1, Uck2, Uvrag, Smc6, Erbin, Lyzl4, Rsl1, Gcnt2, Purg, 4931422A03Rik, Gm10717, Copg1,
Dennd5b, Eif4a3, Chrna9, Cwf19l2, Themis2, Zfp64
